Malignant neoplasm of skin
Homo sapiens, Enrichr library DisGeNET

Set type: genes associated with a disease
Resource: https://www.disgenet.org

Genes (306):
SMARCA2, CDK2AP2, KRT10, DPH3, SF3B6, GTF2H4, VCAN, SLCO6A1, PTPRC, CEBPA, GGTLC3, NFATC4, ABCB1, APOBEC3A, AGO1, CXCR6, AIMP2, DGCR8, RAB8A, NOTCH3, KRT1, CLPTM1L, HERC2, SMO, NPPA,
CDK4, SMARCA4, TNFRSF1B, PKM, GTF2H3, FOXN1, FERMT1, GGT2P, IL10, IGF1R, MDM4, PAQR3, PMP22, HPGDS, CDKN3, CSF3, PTK2B, MMP9, PMVK, GTF2H5, PRKCA, GGT1, ITGA6, CSMD1, GYPA,
PSEN1, HCAR2, IL4, SIRT2, INPP5A, CUL4A, DDB2, MPZ, PEMT, GSTP1, NFE2L2, SRSF6, GLI1, HRAS, EGFR, MSH2, GTF2H1, BMI1, CCHCR1, TERF1, XRS, PDCD5, GLI2, CASP8, CDX2,
MAPK1, INPP5K, VEGFA, ERBB3, ADAM12, MMP19, STAT2, SMAD3, LRRK2, KIT, EPHB2, EZH2, WWTR1, PLAT, RAC1, GRAP2, MSH3, RELA, HCL2, CDK2, AREG, NOTCH4, COL1A1, GGTLC5P, DHFR,
LMNA, TNKS2, CD28, TNF, CD34, ADRA1A, CRK, SPHKAP, NQO1, SERPINB4, MAPK14, CCND1, ICAM1, SOD2, TP53, GSTT1, OGG1, SMAD4, POLH, SEM1, OXNAD1, CASP1, EDNRA, MMP12, GEM,
JUNB, MMP14, SIRT1, JUND, MT-CO2, GSTM1, CSNK2A1, SDC1, EI24, CKAP4, SUB1, ATP7A, CD81, FGFR3, SASH1, CDKN2A, XPC, LPAR2, MRC1, CTNNBL1, TGFB1, COL7A1, PLG, MMP10, BRCA1,
POLE, NOTCH2, SYK, NTHL1, GPR42, GAS5, POT1, MC1R, PDGFRB, XRCC1, AURKA, TP53COR1, VDR, TARBP2, CRYZ, GJB2, HCAR3, POMC, ZHX2, TRIM27, MICA, PPM1D, TYR, SSTR4, SHH,
PTGS2, XRCC3, XPA, ERCC3, FGFR4, TERT, FOXM1, SP1, PAK1, LORICRIN, ANGPT1, PLAAT4, ATRN, RPP14, ZNF398, RRAS2, CXCL10, RNF19A, AR, GTF2H2, GJA1, EPHX1, AQP3, PLEKHM2, FAS,
FGFR2, POLDIP2, JAG1, TGFBR1, TMC8, CAT, EPHA1, CYLD, AGT, MTHFR, SIRT6, ATF3, BRIP1, ERCC2, THBS2, GJB5, LIFR, PCNA, PTCH1, NLRP3, JUN, AIRE, S100A7, BRS3, LGALS3,
FOSB, CTLA4, RAD9A, STAT3, ERBB4, IGF1, UVRAG, AGO2, CSNK2B, GABPA, XRCC2, AKT1, BSG, RHCE, KDM5B, COMMD3-BMI1, KRT17, SMAD2, KRT19, IVL, RMRP, AICDA, GSTK1, POLQ, RPE65,
CSNK2A2, IRF4, REG3A, AHSA1, BCL2, PDGFB, IL33, PPARD, ASIP, SULF2, ACKR3, MMP8, TP63, PTEN, OCA2, KLF4, MDM2, GGTLC4P, TERF2, ERCC5, FOS, RAB11A, TBPL1, CHEK2, ADRA2B,
KIR3DL1, ODC1, NR1H2, ERBB2, LAMTOR2, APOBEC3A_B, STK11, MIR34A, GPR55, BRAF, NLRP1, ABCC1, CD44, FLT1, S100A9, NR0B1, MPO, SNW1, OCRL, CDK3, GCH1, RAF1, NOTCH1, MMP1, MIR21,
IL1A, MIR23B, HIF1A, CASP10, TALDO1, DMBT1
